# SUMATRIPTAN

Organism: Homo sapiens
Source: Enrichr library DGIdb Drug Targets 2024
Set type: protein targets of a drug or compound
Resource: https://dgidb.org/

Genes (14):
- AQP4 (aquaporin 4)
- BDNF (brain derived neurotrophic factor)
- COMT (catechol-O-methyltransferase)
- DRD2 (dopamine receptor D2)
- GCG (glucagon)
- GNB3 (G protein subunit beta 3)
- HTR1A (5-hydroxytryptamine receptor 1A)
- HTR1B (5-hydroxytryptamine receptor 1B)
- HTR1D (5-hydroxytryptamine receptor 1D)
- HTR1F (5-hydroxytryptamine receptor 1F)
- HTR2A (5-hydroxytryptamine receptor 2A)
- HTR2B (5-hydroxytryptamine receptor 2B)
- OPRM1 (opioid receptor mu 1)
- SLC22A1 (solute carrier family 22 member 1)
